Organism: Homo sapiens
Source: BloodGen3 blood transcription modules
Method: co-expression across 16 blood transcriptome conditions

Genes (22):
SEPTIN7, CDC5L, CEPT1, DNAJB1, GNPAT, GORASP1, HNRNPH3, INTS8, LRRC37B, MANBAL, MON2, PRMT2, PTK2, RIPK2, RNF31, SAFB2, SRBD1, SYTL1, TRAK1, UPF2, USP8, ZFYVE26

Module: M14.29
Module aggregate: A32
